epithelial cell development (GO:0002064)
Caenorhabditis elegans, WormEnrichr library Coexpression Predicted GO Biological Process 2018

Set type: genes predicted for the term from their co-expression with genes already linked to it

Genes (200):
aat-3, acn-1, acy-1, acy-3, aex-3, afd-1, ajm-1, alg-1, apa-2, apl-1, aqp-2, asd-2, atf-2, atgp-1, B0198.3, B0205.4, bicd-1, blmp-1, bus-8, C05C8.7, C14B9.2, C17H11.6, C56G2.4, ccep-290, cdh-3,
ceh-20, ceh-22, ceh-34, ceh-48, ceh-6, cfi-1, che-2, che-3, chw-1, clec-78, col-121, col-76, crb-1, cwn-1, cwn-2, D1005.2, daf-19, ddr-1, deb-1, dep-1, dgn-1, dlg-1, dma-1, dpy-10, dpy-14,
dpy-17, dpy-2, dpy-3, dpy-7, dre-1, dsh-1, dys-1, ebax-1, eff-1, efn-2, egl-13, egl-15, egl-19, egl-30, egl-44, egl-46, elt-3, eps-8, exc-7, F11E6.8, F14B4.1, F26A10.2, F43B10.1, F47G4.4, F54D1.6,
fmi-1, frm-2, frm-3, ftt-2, gap-2, gid-2, gldi-7, glf-1, gpb-1, grdn-1, grh-1, gsa-1, hbl-1, his-71, hlb-1, hlh-30, ikb-1, jac-1, jmjd-3.1, jph-1, K02G10.5, kal-1, kin-2, kin-20, kin-29,
klc-2, ldb-1, let-4, let-653, let-805, lgl-1, lin-1, lin-17, lit-1, lpr-6, lrch-1, mab-31, madd-2, madf-5, magi-1, mboa-1, mec-8, mig-10, mig-15, mig-6, mks-3, myrf-1, myrf-2, nab-1, nhr-3,
nsy-4, pat-2, pat-4, pdi-2, peb-1, pha-4, plx-2, pmk-3, pros-1, pry-1, ptp-3, ptr-4, ptrn-1, pxn-2, rgl-1, rhgf-2, rho-1, ric-3, rpl-11.2, rrc-1, sax-3, sdn-1, sdpn-1, sec-16A.2, sem-4,
set-30, sfrp-1, shn-1, slo-1, sma-9, smp-1, snf-1, soc-2, spc-1, sqt-3, strm-1, sup-12, sup-37, syd-1, syd-2, syg-1, syg-2, sym-2, T04B8.5, tag-343, tln-1, tlp-1, tnt-3, toca-1, tsp-14,
ttx-1, twf-2, twk-11, twk-31, uig-1, unc-112, unc-115, unc-3, unc-44, unc-5, unc-52, unc-53, unc-6, unc-70, unc-73, unc-82, unc-83, vab-3, vab-9, Y105E8B.9, Y67D8C.9, zag-1, ZC190.4, zfh-2, zoo-1
